# response to iron(II) ion

Organism: Sus scrofa
Source: Gene Ontology annotations
Aspect: biological process
Evidence codes: IEA electronic annotation

Any process that results in a change in state or activity of a cell or an organism (in terms of movement, secretion, enzyme production, gene expression, etc.) as a result of an iron(II) ion stimulus.

Genes annotated directly (2):
- ACO1 (aconitase 1): involved in, IEA
- SNCA (synuclein alpha): involved in, IEA

Identifier: GO:0010040
Synonyms: response to iron(II)
Parent terms: is a response to iron ion
